Organism: Danio rerio
Source: Gene Ontology annotations
Aspect: biological process
Evidence codes: IMP mutant phenotype

Genes annotated directly (6):
- gne (glucosamine (UDP-N-acetyl)-2-epimerase/N-acetylmannosamine kinase): acts upstream of or within, IMP PMID:24488768
- slc16a2 (solute carrier family 16 member 2): acts upstream of or within, IMP PMID:24693966
- bcas3 (BCAS3 microtubule associated cell migration factor): acts upstream of or within, IMP PMID:40481608
- neb (nebulin): involved in, IMP PMID:31530540
- kcnj10a (potassium inwardly rectifying channel subfamily J member 10a): acts upstream of or within, IMP PMID:24244558
- chd2 (chromodomain helicase DNA binding protein 2): acts upstream of or within, IMP PMID:24207121

Further genes annotated to more specific terms (128):
- ackr3a (atypical chemokine receptor 3a)
- ackr4a (atypical chemokine receptor 4a)
- ackr4b (atypical chemokine receptor 4b)
- arpin (actin related protein 2/3 complex inhibitor)
- brf2 (BRF2 general transcription factor IIIB subunit)
- ccdc141 (coiled-coil domain containing 141)
- ccl19a.2 (C-C motif chemokine ligand 19a, tandem duplicate 2)
- ccl19b (C-C motif chemokine ligand 19b)
- ccl20a.4 (C-C motif chemokine ligand 20a, duplicate 4)
- ccl20l (C-C motif chemokine ligand 20-like)
- ccl25a (C-C motif chemokine ligand 25a)
- ccl25b (C-C motif chemokine ligand 25b)
- ccl27a (C-C motif chemokine ligand 27a)
- ccl32b.3 (chemokine (C-C motif) ligand 32b, duplicate 3)
- ccl33.2 (chemokine (C-C motif) ligand 33, duplicate 2)
- ccl33.3 (chemokine (C-C motif) ligand 33, duplicate 3)
- ccl34b.1 (chemokine (C-C motif) ligand 34b, duplicate 1)
- ccl34b.4 (chemokine (C-C motif) ligand 34b, duplicate 4)
- ccl34b.8 (chemokine (C-C motif) ligand 34b, duplicate 8)
- ccl36.1 (chemokine (C-C motif) ligand 36, duplicate 1)
- ccl38.1 (chemokine (C-C motif) ligand 38, duplicate 1)
- ccl38a.3 (chemokine (C-C motif) ligand 38, duplicate 3)
- ccl38a.4 (chemokine (C-C motif) ligand 38, duplicate 4)
- ccl38a.5 (chemokine (C-C motif) ligand 38, duplicate 5)
- ccl39.2 (chemokine (C-C motif) ligand 39, duplicate 2)
- ccl39.6 (chemokine (C-C motif) ligand 39, duplicate 6)
- ccr11.1 (chemokine (C-C motif) receptor 11.1)
- ccr12a (chemokine (C-C motif) receptor 12a)
- ccr12b.1 (chemokine (C-C motif) receptor 12b, tandem duplicate 1)
- ccr12b.2 (chemokine (C-C motif) receptor 12b, tandem duplicate 2)
- ccr2 (C-C motif chemokine receptor 2)
- ccr6a (C-C motif chemokine receptor 6a)
- ccr6b (C-C motif chemokine receptor 6b)
- ccr8.1 (C-C motif chemokine receptor 8.1)
- ccr8.2 (C-C motif chemokine receptor 8.2)
- ccr9a (C-C motif chemokine receptor 9a)
- ccr9b (C-C motif chemokine receptor 9b)
- ch25h (cholesterol 25-hydroxylase)
- cmklr2 (chemerin chemokine-like receptor 2)
- csf1ra (colony stimulating factor 1 receptor, a)
- cxcl-c13b (CXC chemokine 13b)
- cxcl11.1 (C-X-C motif chemokine ligand 11, tandem duplicate 1)
- cxcl11.3 (C-X-C motif chemokine ligand 11, tandem duplicate 3)
- cxcl11.4 (C-X-C motif chemokine ligand 11, tandem duplicate 4)
- cxcl11.6 (C-X-C motif chemokine ligand 11, tandem duplicate 6)
- cxcl11.7 (C-X-C motif chemokine ligand 11, tandem duplicate 7)
- cxcl11.8 (C-X-C motif chemokine ligand 11, tandem duplicate 8)
- cxcl13 (C-X-C motif chemokine ligand 13)
- cxcl18a.1 (chemokine (C-X-C motif) ligand 18a, duplicate 1)
- cxcl8a (C-X-C motif chemokine ligand 8a)
- cxcl8b.1 (C-X-C motif chemokine ligand 8b, tandem duplicate 1)
- cxcr1 (C-X-C motif chemokine receptor 1)
- cxcr2 (C-X-C motif chemokine receptor 2)
- cxcr3.1 (C-X-C motif chemokine receptor 3, tandem duplicate 1)
- cxcr3.2 (C-X-C motif chemokine receptor 3, tandem duplicate 2)
- cxcr3.3 (chemokine (C-X-C motif) receptor 3, tandem duplicate 3)
- cxcr5 (chemokine (C-X-C motif) receptor 5)
- cxl34c (CX chemokine ligand 34c)
- dcc (DCC netrin 1 receptor)
- dock4b (dedicator of cytokinesis 4b)
- duox (dual oxidase)
- elmo1 (engulfment and cell motility 1 (ced-12 homolog, C. elegans))
- elmo3 (engulfment and cell motility 3)
- fer (fer tyrosine kinase)
- gba1 (glucosylceramidase beta 1)
- gphnb (gephyrin b)
- gpr183a (G protein-coupled receptor 183a)
- gpr183b (G protein-coupled receptor 183b)
- il1b (interleukin 1, beta)
- itgb2 (integrin subunit beta 2)
- klhl40a (kelch like family member 40a)
- klhl40b (kelch like family member 40b)
- loxhd1b (lipoxygenase homology PLAT domains 1b)
- maco1a (macoilin 1a)
- maco1b (macoilin 1b)
- mmp13a.1 (matrix metallopeptidase 13a, tandem duplicate 1)
- mmp13a.2 (matrix metallopeptidase 13a, tandem duplicate 2)
- myd88 (MYD88 innate immune signal transduction adaptor)
- ninj1 (ninjurin 1)
- nrg1 (neuregulin 1)
- nsmaf (neutral sphingomyelinase (N-SMase) activation associated factor)
- opn1sw2 (opsin 1 (cone pigments), short-wave-sensitive 2)
- pdgfrb (platelet-derived growth factor receptor, beta polypeptide)
- pik3cg (phosphatidylinositol-4,5-bisphosphate 3-kinase, catalytic subunit gamma)
- pikfyve (phosphoinositide kinase, FYVE finger containing)
- pomk (protein O-mannose kinase)
- ptafr (platelet-activating factor receptor)
- rab13 (RAB13, member RAS oncogene family)
- rhoga (ras homolog family member Ga)
- rxfp3.2a (relaxin family peptide receptor 3.2a)
- rxfp3.3a1 (relaxin family peptide receptor 3.3a1)
- rxfp3.3a2 (relaxin family peptide receptor 3.3a2)
- rxfp3.3a3 (relaxin family peptide receptor 3.3a3)
- s1pr4 (sphingosine-1-phosphate receptor 4)
- scrib (scribble planar cell polarity protein)
- sema3aa (sema domain, immunoglobulin domain (Ig), short basic domain, secreted, (semaphorin) 3Aa)
- sema3ab (sema domain, immunoglobulin domain (Ig), short basic domain, secreted, (semaphorin) 3Ab)
- sema3b (sema domain, immunoglobulin domain (Ig), short basic domain, secreted, (semaphorin) 3B)
- sema3c (sema domain, immunoglobulin domain (Ig), short basic domain, secreted, (semaphorin) 3C)
- sema3d (sema domain, immunoglobulin domain (Ig), short basic domain, secreted, (semaphorin) 3D)
- sema3e (sema domain, immunoglobulin domain (Ig), short basic domain, secreted, (semaphorin) 3E)
- sema4aa (sema domain, immunoglobulin domain (Ig), transmembrane domain (TM) and short cytoplasmic domain, (semaphorin) 4Aa)
- sema4ab (sema domain, immunoglobulin domain (Ig), transmembrane domain (TM) and short cytoplasmic domain, (semaphorin) 4Ab)
- sema4d (sema domain, immunoglobulin domain (Ig), transmembrane domain (TM) and short cytoplasmic domain, (semaphorin) 4D)
- sema4e (semaphorin 4e)
- sema4f (sema domain, immunoglobulin domain (Ig), transmembrane domain (TM) and short cytoplasmic domain, (semaphorin) 4F)
- sema4gb (sema domain, immunoglobulin domain (Ig), transmembrane domain (TM) and short cytoplasmic domain, (semaphorin) 4Gb)
- sema5a (sema domain, seven thrombospondin repeats (type 1 and type 1-like), transmembrane domain (TM) and short cytoplasmic domain, (semaphorin) 5A)
- sema5ba (sema domain, seven thrombospondin repeats (type 1 and type 1-like), transmembrane domain (TM) and short cytoplasmic domain, (semaphorin) 5Ba)
- sema6cb (semaphorin 6Cb)
- sema6d (semaphorin 6D)
- sema7a (semaphorin 7A (JohnMiltonHagen blood group))
- si:cabz01093077.1 (si:cabz01093077.1)
- si:ch211-113g11.6 (si:ch211-113g11.6)
- si:ch211-207g17.3 (si:ch211-207g17.3)
- si:dkey-12h9.6 (si:dkey-12h9.6)
- si:dkey-49n23.1 (si:dkey-49n23.1)
- slc39a11 (solute carrier family 39, member 11)
- spint1a (serine peptidase inhibitor, Kunitz type 1 a)
- srp54 (signal recognition particle 54)
- trim33 (tripartite motif containing 33)
- vasna (vasorin a)
- vegfaa (vascular endothelial growth factor Aa)
- vstm2lb (V-set and transmembrane domain containing 2 like b)
- xcr1a.1 (chemokine (C motif) receptor 1a, duplicate 1)
- xcr1b.1 (chemokine (C motif) receptor 1b, duplicate 1)
- xcr1b.3 (chemokine (C motif) receptor 1b, duplicate 3)
- yrk (Yes-related kinase)

GO term: locomotion
Self-propelled movement of a cell or organism from one location to another.
Identifier: GO:0040011
Parent terms: is a biological_process
Child terms with annotated genes: directional locomotion (1); swimming (9); taxis (119)
